Transcription factor: ZNF322 (zinc finger protein 322)
Species: Homo sapiens
Database: ChEA3 tissue library, muscle
Content: genes co-expressed with the factor in samples of this tissue

Co-expressed genes (300):
ZFP90, ZNF512, SCAMP1, OBI1, CASP8AP2, IFT70B, SLC30A5, AC092835.2, CSNK1A1, ZNF761, ZNF550, PRIM2, KLRA1P, SMURF2P1, RP11-453E17.3, RP11-145E5.5, CSNK1G1, UBXN8, ULK4P2, YTHDF3, GLUD2, ATE1OSP, SHQ1, CTD-2313N18.7, UBE2Q2P16,
DCP1A, RNF2P1, AC000095.12, RP11-403I13.4, DUXAP8, IFT70A, CTD-2547E10.6, RP11-113D6.10, RP11-15H20.8, AC092573.2, SRP54-AS1, RP11-77K12.5, RP11-848G14.2, TCL1B, RP11-1223D19.1, RP11-55J15.2, AC004381.8, GOLGA8M, AC005779.2, MIPEPP3, RPSAP41, DEFB109B, XX-FW81066F1.2, PPP1R2P6, RP4-614O4.11,
RP5-937E21.8, ACMSD, CSPG4P5, SPTLC1P1, IMPA1P1, RPS21P4, PDZK1P1, C11orf97, PSPC1P1, HCG22, OOSP1, GIMD1, CTD-2666L21.1, NR2E3, TMEM247, REG3A, C3orf85, GS1-600G8.4, RNASE2, CEACAM20, STRIP1, AC025263.3, RP11-697N18.3, RP11-343C2.9, CREB1,
RP11-23J9.7, DEFB109D, IFITM4P, RP11-382B18.5, FAM25BP, TEX21P, LMAN1L, PPP1R2P1, RP11-343C2.7, CPLX3, NME2P1, TMED6, NPM1P23, GS1-259H13.13, UOX, RP11-508N22.9, PFN1P4, ENPP7P3, AC007389.1, SIGLEC22P, HSD3B1, ANTXRLP1, GLUD1P6, ZBTB45P1, RP11-763B22.3,
CCDC196, MRPL35P3, RP11-433C9.3, PFN1P3, RP11-1223D19.2, RNF186, CALHM6, CYP4F2, RNY4P13, IGHE, UBE2Q2P6, OR7E101P, TRIM26BP, CTD-2285G11.1, ZNF57, ANKRD62P1, RP11-553K23.2, SAA2-SAA4, RIOX1, MS4A15, RP3-465N24.5, CHST4, AC090774.2, CYP4A26P, OR2C3,
ATXN3L, RP11-844P9.2, DEFB131A, PARP4P3, RP11-495P10.10, AC009120.3, ZBTB32, RP11-73B2.6, RP11-586K12.13, ZNF518A, KRTAP5-2, RP11-206L10.8, AC090958.5, CLEC20A, WHR1B, RP11-262H14.11, OR5H5P, PPP1R2P2, PKD1L3, RP11-192N10.2, FAM187B2P, TDH, RP11-369J21.13, FAM25A, SNX18P26,
NUPR2, RAB40AL, ENPP7P4, HSFY2, OR4A40P, RP11-83J16.3, RP11-15B24.3, AC144568.4, RP11-27I1.4, RP11-322N21.2, AC108938.5, PGBD4P3, AC010547.9, TMEM139, RP11-84A14.6, ZNF816, RP11-741G21.1, HMGN2P27, CTC-479C5.6, RNASE7, RNASE3, GJB4, PRSS2, RP11-303G3.6, AC003958.1,
KRT41P, RP11-141C7.5, CDIPTOSP, RP11-402G3.5, H3P4, DEFB109A, UCHL3, REP15, RNF2, CEP164P1, RP11-475I24.9, RP11-131M6.1, CSNK2A3, AL365273.1, RP11-403P17.5, SNX18P2, SPINK7, RP11-166N6.3, MGAM2, RBBP4P2, ESRRAP2, XXBAC-BPG32J3.20, MUC22, LINC03124, CSPG4P3Y,
SFTA2, SEPTIN14P19, CSPG4P4Y, RP11-440I14.4, AC243587.1, HMGN2P5, ZNF137P, RP11-885B4.2, RP11-403I13.9, RP11-119D9.4, C3orf86P, RP11-69H7.2, RP11-248C1.3, PRSS51, ABCB1, MICE, MOXD2P, RP11-1221G12.2, SIGLEC6, RP11-266K4.1, RP11-157L3.6, FCGR1A, ANTXRL, CYP2G1P, LMO7DN,
GJA9, PLGLB2, CD99P1, RP11-213G2.1, TPTE2P3, RP11-353N4.5, NBPF5P, CYP4F23P, GRAMD4P2, LINC00431, SRD5A2, FAM91A3P, UGT2B7, RP11-204M4.2, RP11-119F19.4, CTC-459F4.6, ZNF267, RP11-727A23.1, RP11-346J10.2, RP11-474N8.9, ENPP7P1, PGA4, AGAP13P, PTENP1, PGA5,
RP11-756A22.7, RP11-23J9.6, OR5BT1P, OR4N2, OR5BK1P, RP11-106M3.2, RP11-294C11.9, ALPP, SPOPL, OR52V1P, EXO5, RP11-407P15.1, AC007228.8, LA16C-306E5.2, VPS11, RP11-335G20.7, AC016582.2, RP11-81A22.5, HLA-DRB6, RP11-392E22.5, HMGN2P20, RP11-182J1.14, SUGT1P3, RP11-113K21.3, RP11-322E11.6,
ACSM4, RP11-686G8.1, CCL27, BBOF1, MT1X, PPP1R2, SMIM2, RP11-294C11.11, KRT18P12, RP11-96L14.7, RP11-58C22.1, OR2A1, RP11-50E11.2, CLDN34, PPP4R2, CYP2G2P, AC018804.6, RP11-104G3.2, SYNJ2BP-COX16, FAM187A, KIZ, CTC-250P20.2, RP11-146B14.1, RAB11FIP2, C3orf38
